phosphoadenylyl-sulfate reductase (thioredoxin) activity
Escherichia coli K-12, Gene Ontology annotations

Catalysis of the reaction: adenosine 3',5'-diphosphate + H+ + sulfite + thioredoxin disulfide = 3'-phospho-5'-adenylyl sulfate + thioredoxin. Thioredoxin disulfide is the oxidized form of thioredoxin; 3'-phosphoadenosine 5'-phosphosulfate is also known as PAPS.

Identifier: GO:0004604
Synonyms: phosphoadenylyl-sulphate reductase (thioredoxin) activity
Parent terms: is a oxidoreductase activity, acting on a sulfur group of donors, disulfide as acceptor
Aspect: molecular function
Evidence codes: IBA biological aspect of ancestor; IDA direct assay; IEA electronic annotation; IMP mutant phenotype

Genes annotated directly (1):
- cysH (phosphoadenosine phosphosulfate reductase): enables, IDA PMID:7588765; IMP PMID:7588765; IEA; IBA
